centrosome cycle (GO:0007098)
Danio rerio, FishEnrichr library GO Biological Process GeneRIF

Set type: genes linked to the term through PubMed papers that mention both

Genes (12):
plk4, bbs4, tp53, 192346, cdc14aa, fignl1, cep290, aurka, cdc14b, cep72, poc1b, cep131
